spindle midzone
Homo sapiens, Harmonizome dataset COMPARTMENTS Curated Protein Localization Evidence Scores

The area in the center of the spindle where the spindle microtubules from opposite poles overlap. (Gene Ontology, GO_0051233)

Set type: cellular component
Association: protein-cellular component associations by integrating evidence from manual literature curation
Measurement: association by literature curation

Genes (21):
- MAP10 (microtubule associated protein 10)
- ARL8A (ARF like GTPase 8A)
- ARL8B (ARF like GTPase 8B)
- RACGAP1 (Rac GTPase activating protein 1)
- PKP4 (plakophilin 4)
- CDC42 (cell division cycle 42)
- BUB1B (BUB1 mitotic checkpoint serine/threonine kinase B)
- CTDP1 (CTD phosphatase 1)
- PLK1 (polo like kinase 1)
- CENPV (centromere protein V)
- GEM (GTP binding protein overexpressed in skeletal muscle)
- UNC119 (unc-119 lipid binding chaperone)
- AURKC (aurora kinase C)
- CENPE (centromere protein E)
- RCC2 (regulator of chromosome condensation 2)
- OR2A4 (olfactory receptor family 2 subfamily A member 4)
- CDC6 (cell division cycle 6)
- MAP9 (microtubule associated protein 9)
- CTTN (cortactin)
- CAMK2B (calcium/calmodulin dependent protein kinase II beta)
- APP (amyloid beta precursor protein)
